Organism: Homo sapiens
Source: Probes & Drugs

Targets (4):
- MURB: covalent
- CAVIN4 (caveolae associated protein 4): covalent
- MURD: covalent
- MURE: covalent

Compound: PD139253
